Organism: Drosophila melanogaster
Source: Alliance of Genome Resources curated wild-type expression

Genes expressed here (3):
- Gr64f (Gustatory receptor 64f): (adult stage, in situ reporter) PMID:32142695; (adult stage, in situ reporter) PMID:34758309; 1 more
- nompC (no mechanoreceptor potential C): (adult stage, in situ reporter) PMID:34758309
- Gr5a (Gustatory receptor 5a): (adult stage, in situ reporter) PMID:39358520

Further genes annotated to more specific terms (6):
- Gr66a (Gustatory receptor 66a)
- Gr43a (Gustatory receptor 43a)
- Gr94a (Gustatory receptor 94a)
- Ir25a (Ionotropic receptor 25a)
- Ir56d (Ionotropic receptor 56d)
- Gr33a (Gustatory receptor 33a)

Structure: sugar-sensing neuron
Any neuron that is capable of some detection of chemical stimulus that is part of sensory perception of sweet taste.
Identifier: FBbt:00049614
Synonyms: sweet-sensing neuron
Parent terms: is a gustatory receptor neuron
Child terms with annotated genes: gustatory receptor neuron C2 of the terminal organ distal group (3); sweet taste neuron of adult labral sensillum 7 (1); adult sugar-sensing neuron of hypocerebral ganglion (1); sugar-sensing neuron of taste bristle (4)
